neuropilin binding
Sus scrofa, Gene Ontology annotations

Binding to a member of the neuropilin family.

Identifier: GO:0038191
Synonyms: neuropilin-binding; Nrp binding
Parent terms: is a signaling receptor binding
Aspect: molecular function
Evidence codes: IBA biological aspect of ancestor; IEA electronic annotation

Genes annotated directly (2):
- TAOK2 (TAO kinase 2): enables, IEA
- ABL1 (ABL proto-oncogene 1, non-receptor tyrosine kinase): enables, IEA

Genes annotated directly: enables, IBA (12):
SEMA4D, SEMA4G, SEMA3G, SEMA3C, SEMA3A, SEMA4A, SEMA3D, SEMA3B, SEMA3F, SEMA4C, SEMA4B, SEMA3E

Shown not to apply (1):
- SEMA7A (semaphorin 7A): enables, IBA
